Organism: Danio rerio
Source: Alliance of Genome Resources disease annotations
Evidence codes: IEA electronic annotation

Associated genes (2):
- bmpr1aa (bone morphogenetic protein receptor type 1Aa): implicated via orthology, IEA based on BMPR1A (Hsa)
- bmpr1ab (bone morphogenetic protein receptor type 1Ab): implicated via orthology, IEA based on BMPR1A (Hsa)

Disease: hereditary mixed polyposis syndrome 2
A hereditary mixed polyposis syndrome that has material basis in heterozygous mutation in the BMPR1A gene on chromosome 10q23.2.
Identifier: DOID:0111686
Synonyms: HMPS2
Parent terms: is a autosomal dominant disease; is a hereditary mixed polyposis syndrome
